ZNF652 (zinc finger protein 652)
Homo sapiens, ChIP-Atlas target genes

Method: ChIP-seq peaks within 1 kb of the transcription start site, averaged over public experiments; at most 1,000 genes are listed

Genes ranked by mean peak score (1000):
CSMD3, PUM3, TNS1, CHD9, MYL6B, SPAG16, BIN3, TCF12, FBXL14, UPRT, SREBF2, WWC2, BTBD3, ZKSCAN4, NEIL1, ASGR2, PPP2R5B, FRS2, ZNF572, C1orf53, NECAP1, FAM20B, ZSCAN30, KMT2D, ATOSB,
EFNA4, PHETA1, GRB2, DDAH2, PPP1R35, ECE1, TTC39A, INPP5B, PPOX, RIN1, SH3RF2, ZBTB14, SYNE4, RNGTT, ZNF48, DOK4, PUS10, PEX13, SELL, DUSP10, SSH2, EFCAB5, PVALEF, LMTK1, TTC5,
SEPTIN9, SP6, EEF2, OCEL1, CDK2AP1, FAM156B, FAM156A, FBXL8, AHCY, UBXN7, ZNF608, KLHDC8B, SREBF1, ABI2, ITPKC, COQ8B, UBQLN4, LAMTOR2, H2AX, BAHCC1, AP1B1, ATP2B4, CPNE2, ZNF790, DPP3,
ABAT, IL4R, RARA, CNPY1, EDA, RPS12, ROBO1, NES, PRADC1, CCT7, LRP10, JADE1, ZNF787, SAPCD1, ARNT, RAB37, LGI4, GGT5, RNF144B, GPR137, MYO1A, ASXL1, TNFRSF1A, NAA80, HYAL3,
TDP1, EFCAB11, TJP3, MAST4, LZTS3, PLEC, ZNF629, NPAS4, UQCRC2, PSENEN, POLR3G, MBLAC2, COPG1, PHLDB2, DHRS3, ADI1, ITPRIP, CCR6, ZNRF3, H3C2, PLEKHG2, SPSB2, GAS2L1, RTKN, DAZAP2,
ZMYND8, KLKB1, DNMT3B, CLK4, SLC25A53, SNTB1, PDE4C, SLC1A4, SLC26A6, HADHB, HADHA, BCAR1, CBX6, NFATC4, NFKBID, GPER1, TRAF3IP2, ANKRD28, SPAG7, TANK, APOA5, ELOVL6, FERMT2, TSC22D4, ATP2B1,
SNAP23, HES1, C5, NKX3-2, DSTN, NTMT1, RNPS1, EXTL1, IRF2BP1, ATG16L2, SUGT1, CCT8, ZNRF1, MRPL1, PRDM11, MRTFB, SPRY4, PLLP, MYADM, PDK2, CC2D2A, KRT18, TRAM2, PPIL1, MTRNR2L2,
TESK1, HEXIM1, NADK2, SLC16A6, ARSG, PHYHD1, ATF7IP, YWHAZ, TSLIG3B, ABCA7, PIANP, PLEKHH3, MTERF2, HOXD1, CPN1, MAPRE2, HSPA4L, SYN3, PRPF40B, ALDH18A1, TCIM, LDLR, ORMDL3, MAF, NRIP1,
CYP8B1, ARL4A, MPND, CXorf38, SUFU, IDNK, FOXP1, SRP14, THEM4, KLF9, NR2F6, CASP10, SPACA6, USP9X, TSLIG1, RBBP4, H2AC4, CELSR3, ARL8B, ABCB5, WBP4, ELF1, XKR7, NECAP2, KCNH4,
NBR1, TMEM82, PPM1A, ZNF436, IKBKE, FASTK, TBX6, NCDN, KIAA0319L, HEY1, NUMB, EPS15, TMEM177, NAV2, USP14, CLN3, KMO, MTA2, AXIN2, RTN4RL2, GNE, RACK1, ABL1, GPRC5C, RHBG,
UXS1, RBM15B, ZNF768, TGM2, SEC23A, EPN3, USP1, ASAP1, FBXO33, FLII, TK2, RBBP9, MTRNR2L8, OPHN1, CXXC5, REEP4, CEMP1, MTR, MOV10, COL27A1, NXPH3, ANP32B, DNAJB4, NECTIN1, ATXN1,
KLHL23, WDR36, CDK18, C14orf119, ACIN1, DDN, RGMB, CDK13, CD276, ERBB2, LAX1, IGFALS, CYTH3, ELOVL5, YOD1, PFKFB2, CACNA1D, IQSEC3, KIF2C, NFKBIZ, RPSA, LPAR6, PYM1, GSTK1, RRBP1,
MCF2L, JUND, SDHAF4, NDUFB1, CPSF2, THOC3, SCYL2, DEPDC4, VCF1, MTNAP1, NECTIN2, LAMB1, TXN, KIF2A, WDR81, UCK2, LHX6, MFAP1, PIDD1, FGFRL1, CRABP2, PFN1, ETFBKMT, RSF1, SLC2A12,
JADE2, ITM2C, STAT6, LRP6, GREB1, NYNRIN, TMEM170B, MYC, GPT, WDR47, FBXO41, SLC9A8, MCHR1, SORBS1, PMS1, ORMDL1, SLC25A42, PRR5, WNT5A, CARMIL1, SALL2, RPS23, ATP6AP1L, CCNYL1, ITFG2,
AXL, FAM171A1, KIF12, ZNF684, REEP5, SH3PXD2A, ATXN3, PTBP3, KCNA2, DAB2, SH2B2, KAT7, ZFP36L1, CCNL1, PPIH, LOC100289561, FRRS1L, MRGPRX3, APOL6, EPC1, MANBA, SERPINF1, ZKSCAN3, POM121, FNDC3A,
NR4A1, FZD5, RAPGEF2, PLOD1, ARID1B, IFRD2, RBM33, PQBP1, SRPK1, KCNF1, SLC27A5, MPP2, SHBG, TOMM40L, TECR, DNAJB1, NFIB, NIT2, HTR5A, IGF2BP3, WIZ, SLC23A1, DDX10, FAT4, ARMH3,
G6PC1, SUCLA2, NPTXR, GYG2, GPR4, PAXIP1, VRK2, MIEF2, SNPH, MTUS1, KLHL21, ZNF853, PRDX1, SYVN1, FDPS, GMPS, LAMA5, TIMM22, SEH1L, SIKE1, GLRA1, PRAP1, C4B_2, C4B, PRR15L,
ZC4H2, TLK2, ADCY6, POM121C, TIA1, TNFRSF19, VPS45, RIPOR3, RUNDC3A, RCAN1, PGBD4, EMC7, MAT2A, ENPP3, RTN2, FAM20C, C2orf42, DMXL2, DLG4, ACADVL, AAMDC, PRCD, GLYATL1, ANAPC15, LRRC59,
DKK1, TBX1, TRNP1, RGN, LOC110384692, C4A, SIRT1, ACOT2, CASP8, PRKAG2, PLXNA2, GDF5, CEP250, MTSS2, ZNF280A, PGAP2, COMMD7, RAB11FIP3, DHX58, LRRC66, ALDH1B1, MEP1A, IRGM, CHD2, ERLIN1,
ADAMTSL2, GCNT2, FXYD1, CCNT2, SLC39A4, PCF11, ARHGAP18, TSTD3P, TMEM219, ACAA1, RPS6KA5, DGLUCY, TM9SF3, TLE3, CLPX, TAF12, CCDC120, FXYD3, PCCB, FYCO1, DLGAP4, S100A4, PIAS3, ZNF517, ECH1,
RTBDN, NFATC2, ITGA6, FABP1, CPVL, SLC12A6, MARCHF5, CPEB3, GPBP1L1, GAS7, SERPINA7, CCDC102A, GFY, DHRS2, WBP1, PGAP3, TGFB1I1, ABCB9, KYNU, DCDC1, SMDT1, MAP3K20, EFNA1, TP53I3, DCAF6,
ZNF789, NOP14, GRK4, TBKBP1, STAT5B, SH3PXD2B, RSPH14, PGCKA1, NDRG2, DUSP26, ZNF624, USP10, CDC14B, ZSCAN9, NAA50, EPB41, ATP6V1A, RANBP3, HNMT, ANKDD1B, TEP1, DISP1, MBNL1, PPARGC1A, FAM199X,
MVK, RUNX2, GOT1, SUV39H1, SPDEF, ZMYM4, UPB1, PTPRK, TMBIM1, SP3, PLCH2, SALL1, OPA1, H6PD, TFDP2, CALR3, C19orf44, AP2A2, CRYAB, ZSCAN26, SERBP1, CYP51A1, TAF6, CNPY4, ZNF253,
CELF1, SGK3, AKAP11, SEPHS1, SERPING1, CALCOCO1, DENND1A, EBPL, WDR74, CTTNBP2, FOSL2, CARHSP1, IL7, CDC23, HSPB2, PPP2R5E, EPM2AIP1, DNAH10, PGBD1, ZBTB4, COL26A1, SYMPK, MITD1, FOXA3, DNAJC16,
ERN1, INAFM2, NPR1, STK25, CDK6, NCEH1, IQGAP2, DGKZ, ABHD8, ADAMTSL4, BICDL1, SASS6, NR0B2, WWC1, RABGGTB, CDK5RAP1, ARL4D, TMEM139, OCRL, HOXC5, CRYM, APOA4, BICRAL, ZNF425, ZNF398,
IRF9, JUN, MAFF, UBAP2, MED24, ZRANB3, R3HDM1, CPLX2, COL16A1, CDKN1B, MOSPD2, GASK1B, FANCB, RTN4, CLCC1, HK2, GOLT1A, PRKAR1A, ARHGEF3, TMSB10, PRICKLE1, ANKS6, HAS3, MARCKS, CACNB1,
PLXDC2, EVA1B, RTN4R, GSE1, RHEBL1, PON1, BAZ2A, MBD1, PAH, FILIP1L, DPEP2, CMSS1, TATDN1, NDUFB9, KLF12, L1CAM, TMEM141, MIA2, KCNN2, TUBA1C, PRMT5, TCF7L2, LMBRD1, PEX19, ADAM10,
STAU2, PRRT2, CBFA2T2, GPAT3, FAM181B, UBL3, PRKN, PACRG, FGD4, ZSCAN12, MYH9, IL11, PAK4, AMBRA1, UACA, RFX1, TLCD1, GABPB1, ZKSCAN5, ING2, HRK, IPO4, ARHGAP19, SUPT16H, PCOLCE2,
ALDOA, SPATA32, USO1, SORL1, MARK2, LIN28B, PLPPR1, CCNA2, SLC4A2, CDK5, SDCBP2, MKLN1, ASB14, CTH, RNF13, CHGB, NAXD, IL17RC, NHERF4, EPHA10, AKNA, NME1-NME2, NME1, EEIG2, ERGIC2,
APOB, PHC2, IQGAP3, MSH2, CPOX, UTP3, KDM1A, SMAP1, TRMT2B, CNTNAP3B, CLCF1, LARP4B, C3orf80, C11orf96, ACSL1, ADAM19, STMN3, OGDHL, ANGPTL3, DIAPH2, DAZAP1, GSN, CLDN11, SH3BGR, LCA5L,
ZNF501, RBM47, ZNF236, PPP1R1B, SSB, MLH1, MUS81, SHC4, ARSB, IRF2BPL, ZKSCAN8, GJC1, STX16, H2BC5, DENND2A, WSCD2, CENPV, MNAT1, BARHL1, PEX3, GCKR, ADAT2, VSTM2A, MYO18A, BMERB1,
COMMD4, AFF4, RAD18, GLIPR1, TTC9C, PSKH1, PLEKHM3, OSGIN1, HNRNPUL2, SP100, MRPL19, TMEM237, FAM81A, CNOT2, LZTS2, ALDH2, SNAP25, RMI2, LTBP2, ATP8B2, MED23, POLR3E, NPPB, LHFPL5, KIF1A,
FRA10AC1, TOGARAM1, KLHL28, ZSCAN10, UBFD1, RAB29, EARS2, SLC45A4, EGLN1, CDIP1, ARAF, FOXN3, ARHGEF37, MTFR1, VTA1, NMBR, KDM2A, ALPL, UBOX5, SLIT2, RBBP6, FASTKD5, H4C12, ERVV-2, SPOP,
SRSF2, MFSD11, FCGRT, KCNJ4, FASTKD4, RASSF10, MTMR4, OTULIN, MANSC1, GOLGA5, PDCD7, DPY19L4, ZNF165, SEC14L1, PCDHGC4, C3orf52, FAM131C, NRL, MAPK8IP2, PIKFYVE, STOML1, POLR2E, PML, TMEM72, MTDH,
TTI2, MKRN1, GOLPH3L, MTAP, POLDIP3, MDP1, DRAP1, C11orf68, CCAR2, CCDC198, SAMHD1, MCU, MRPS26, GRN, CORO2B, MAGI2, IDH2, TIGD2, SMAD1, ISCA1, OSBP2, LRRC8A, KYAT1, SLC12A5, MGAT1,
CDC42, PRDM1, UNC80, TNS2, TMEM138, CYB561A3, CCL19, ROPN1L, CCDC61, ZNF500, MRPL54, G3BP2, APBA3, VTN, SLC39A3, SARM1, PTPRJ, DMTN, HPCA, DCP1A, INO80B, F11, CA5A, KDM3A, DUSP3,
CFAP97D1, PDE2A, ZNF644, NOX4, LHFPL1, TAF11, HES3, CD55, ANKS1A, NUCKS1, SUGCT, MPLKIP, WBP1L, MIOX, TMEM256, NPHP3, ZSCAN31, FNTB, CX3CL1, NLGN3, C3, PXK, DDX1, MYH11, F2,
CCNB1, TUT1, SLC25A45, RPL27, PCDHB2, KIF5B, FBXW12, SYNC, TMEM65, SLC7A11, DHRS4, TOPORS, TZMP1, PSMF1, ALKBH3, C17orf75, RFC1, RPL38, SF3A3, H4C4, ABCD2, ACBD4, GATAD2B, G6PC3, RFK,
PLEKHA8, COL9A1, ZNF547, TRAPPC2B, HRCT1, DHRS11, ACTR8, PKP4, PDE4A, WASHC5, VGLL4, STX18, NSMCE2, ME3, B3GNT7, SRSF9, RNF41, DYNLL1, CCR7, NEK6, NDUFS4, CRB1, RNF44, HIVEP3, MRPS31,
TMEM150A, RABGGTA, NLRX1, C2orf78, TJP1, TACO1, RBM28, MTIF2, PPIE, ZNF90, POLR2C, MAPK14, H4C3, GALM, DCK, NUF2, AQP3, TSEN54, SZT2, MED8, GNG8, CASKIN2, C1D, SMG8, MMP26
